Organism: Homo sapiens
Source: Probes & Drugs

Targets (11):
- HDAC9 (histone deacetylase 9): cellular pActivity 6.12
- HDAC5 (histone deacetylase 5): cellular pActivity 6.12
- HDAC2 (histone deacetylase 2): cellular pActivity 6.12
- HDAC10 (histone deacetylase 10): cellular pActivity 6.12
- HDAC7 (histone deacetylase 7): cellular pActivity 6.12
- HDAC11 (histone deacetylase 11): cellular pActivity 6.12
- HDAC1 (histone deacetylase 1): biochemical pActivity 6.12
- HDAC4 (histone deacetylase 4): cellular pActivity 6.12
- HDAC8 (histone deacetylase 8): cellular pActivity 6.12
- HDAC3 (histone deacetylase 3): cellular pActivity 6.12
- HDAC6 (histone deacetylase 6): cellular pActivity 6.12

Compound: ADS-100380
